Compound: zaprinast
Species: Homo sapiens
Database: DSigDB
Evidence: ChEMBL activity

Targets (8):
- HPGD (15-hydroxyprostaglandin dehydrogenase): Potency 15848.9 nM; Potency 8912.5 nM; Potency 6309.6 nM
- CYP1A2 (cytochrome P450 family 1 subfamily A member 2): AC50 3981.07 nM; AC50 5011.87 nM
- GPR35 (G protein-coupled receptor 35)
- ALOX15 (arachidonate 15-lipoxygenase): Potency 15848.9 nM
- ALDH1A1 (aldehyde dehydrogenase 1 family member A1): Potency 19952.6 nM; Potency 22387.2 nM
- HIF1A (hypoxia inducible factor 1 subunit alpha): Potency 5011.9 nM
- EHMT2 (euchromatic histone lysine methyltransferase 2): Potency 14125.4 nM
- USP2 (ubiquitin specific peptidase 2): Potency 10000.0 nM; Potency 1584.9 nM
